Organism: Schizosaccharomyces pombe
Source: PomBase single-locus phenotype annotations

Genes whose perturbation gives this phenotype (3):
- gpa1 (G-protein alpha subunit): gpa1-Q244L (amino_acid_mutation, Not assayed or wild type, microscopy) PMID:1905818
- mas5 (DNAJ domain-containing protein Mas5): mas5+ (wild_type, Overexpression, microscopy) PMID:15797925
- SPOM_SPAC10F6.14C (ABC1 kinase family protein): SPAC10F6.14c+ (wild_type, Overexpression, microscopy) PMID:15797925

Phenotype: shmoo formation in absence of opposite mating type
A cellular process phenotype in which mating projection assembly takes place despite the absence of cells of the opposite mating type.
Identifier: FYPO:0001873
Synonyms: mating projection assembly in absence of opposite mating type; mating projection formation in absence of opposite mating type
Parent terms: is a abnormal shmoo formation
